Gene list: positive regulation of vasculogenesis
Species: Homo sapiens
Database: Harmonizome dataset GO Biological Process Annotations 2023
Description: Any process that activates or increases the frequency, rate or extent of vasculogenesis. (Gene Ontology, GO_2001214)
Link: http://amigo.geneontology.org/amigo/term/GO_2001214
Set type: biological process
Association: gene-biological process associations from curated gene annotations
Measurement: association by literature curation

Genes (10):
- ASB4 (ankyrin repeat and SOCS box containing 4)
- CD34 (CD34 molecule)
- CEACAM1 (CEA cell adhesion molecule 1)
- HIF1AN (hypoxia inducible factor 1 subunit alpha inhibitor)
- KDR (kinase insert domain receptor)
- RAP1A (RAP1A, member of RAS oncogene family)
- RAPGEF2 (Rap guanine nucleotide exchange factor 2)
- RIN2 (Ras and Rab interactor 2)
- RRAS (RAS related)
- TMEM100 (transmembrane protein 100)
